MGE1
Saccharomyces cerevisiae, YeastEnrichr library PPI Hubs BioGRID 2018

Set type: interaction partners of the named gene

Genes (52):
CTF19, ECM10, VPS20, HSP60, MDM1, HEL2, YET3, RSC6, MCD1, MGT1, MGE1, SLD2, BTN2, LNP1, PUF3, ULP1, SSQ1, SSB2, TIM44, SMY1, GCD7, ISD11, GIN4, SPC24, HSP10,
YPI1, MXR2, STE20, TIP20, BOS1, DNAK, RAD54, COX20, SRO9, SLF1, RVS161, MPS3, END3, SRP54, SSC1, TIM23, YAF9, PRP40, FMP32, MDJ1, HRR25, BFR1, MLH1, NTA1, GIS2,
COX4, NAB2
